Factor: KAT7 (lysine acetyltransferase 7) (part 3 of 4)
Species: Homo sapiens
Database: GTRD 20.06
Method: at least one ChIP-seq meta-cluster of the factor in the promoter, -1000 to +100 bp from the transcription start site

Bound genes, continued:
JAGN1, JAK1, JAK2, JAML, JARID2, JARID2-AS1, JDP2, JKAMP, JMJD1C, JMJD6, JMY, JOSD1, JPT1, JPX, JRK, JRKL, JSRP1, JTB, JTB-DT, JUNB, JUND, KANK1-AS1, KANK2, KANSL1, KANSL1-AS1,
KANSL2, KANSL3, KARS1, KAT14, KAT2B, KAT6A, KAT6B, KAT7, KATNA1, KATNAL1, KATNB1, KATNIP, KAZALD1, KBTBD11, KBTBD11-AS1, KBTBD11-OT1, KBTBD3, KBTBD4, KBTBD6, KBTBD6-DT, KBTBD7, KCMF1, KCNAB2, KCNB1, KCNG3,
KCNH1, KCNH6, KCNIP2, KCNIP2-AS1, KCNIP3, KCNK12, KCNK6, KCNQ1OT1, KCNQ4, KCNS2, KCTD1, KCTD11, KCTD13, KCTD15, KCTD16, KCTD18, KCTD2, KCTD20, KCTD21-AS1, KCTD3, KCTD5, KCTD7, KCTD9, KDELR1, KDM1A,
KDM2A, KDM2B, KDM3A, KDM3B, KDM4A, KDM4D, KDM5A, KDM5B, KDM5C, KDM5D, KDM6A, KDM6B, KDM7A, KDM7A-DT, KDM8, KDSR, KEAP1, KGD4, KHDC4, KHDRBS3, KHK, KHNYN, KHSRP, KIAA0232, KIAA0319,
KIAA0586, KIAA0753, KIAA0825, KIAA0930, KIAA1143, KIAA1191, KIAA1217, KIAA1328, KIAA1586, KIAA1671, KIAA1958, KIDINS220, KIF11, KIF14, KIF15, KIF18A, KIF18B, KIF1B, KIF20B, KIF22, KIF23, KIF23-AS1, KIF2A, KIF2C, KIF5B,
KIF9, KIFAP3, KIFC1, KIFC2, KIFC3, KILH, KIN, KITLG, KLC1, KLC2, KLC4, KLF10, KLF11, KLF13, KLF16, KLF2-DT, KLF3, KLF6, KLF7, KLHDC1, KLHDC10, KLHDC2, KLHDC3, KLHDC4, KLHDC8B,
KLHL11, KLHL12, KLHL17, KLHL18, KLHL2, KLHL20, KLHL21, KLHL22, KLHL26, KLHL27, KLHL28, KLHL36, KLHL42, KLHL7, KLHL8, KLLN, KLRG1, KMT2A, KMT2C, KMT2E, KMT5A, KMT5B, KNL1, KNOP1, KNSTRN,
KPNA2, KPNA3, KPNA5, KPNA7, KPNB1, KPNB1-DT, KPTN, KRABD2, KRABD3, KRABD4, KRAS, KRI1, KRIT1, KRR1, KRT10, KRT10-AS1, KRT18, KRT8, KRT8P12, KRTCAP2, KSR1, KTN1, KTN1-AS1, KYAT1, L2HGDH,
L3HYPDH, L3MBTL1, L3MBTL3, L3MBTL4, LACC1, LACTB2-AS1, LAD1, LAMA5, LAMB1, LAMB2, LAMC1, LAMP1, LAMP2, LAMTOR2, LAMTOR4, LAMTOR5, LAMTOR5-AS1, LANCL1, LANCL2, LAPTM4B, LARGE1, LARGE1-AS1, LARP1, LARP1B, LARP4,
LARP4B, LARP4B-DT, LARP7, LARS2, LASP1, LATS1, LBHD1, LBR, LBX2, LCLAT1, LCMT1, LCMT1-AS1, LCN8, LCOR, LCORL, LDAF1, LDAH, LDB1, LDHA, LDHB, LDHD, LDLR, LDLRAD4, LEMD2, LEMD3,
LENG1, LENG8, LENG9, LEPROTL1, LETM1, LETM2, LETMD1, LFNG, LGALS12, LGALS8, LGI4, LGMN, LGR4, LGR5, LHFPL2, LHFPL5, LIAT1, LIFR, LIG3, LIG4, LIMA1, LIMD1, LIMD2, LIMK2, LIMS1,
LIN28B, LIN52, LIN54, LIN7A, LIN7B, LIN7C, LIN9, LINC-PINT, LINC00112, LINC00216, LINC00240, LINC00466, LINC00467, LINC00471, LINC00479, LINC00485, LINC00574, LINC00612, LINC00620, LINC00662, LINC00667, LINC00680, LINC00853, LINC00863, LINC00881,
LINC00886, LINC00910, LINC00933, LINC00957, LINC01089, LINC01124, LINC01126, LINC01128, LINC01134, LINC01140, LINC01144, LINC01145, LINC01149, LINC01191, LINC01278, LINC01293, LINC01336, LINC01356, LINC01359, LINC01409, LINC01426, LINC01431, LINC01465, LINC01547, LINC01558,
LINC01572, LINC01600, LINC01607, LINC01623, LINC01629, LINC01637, LINC01703, LINC01770, LINC01775, LINC01806, LINC01816, LINC01843, LINC01852, LINC01876, LINC01962, LINC01970, LINC02008, LINC02015, LINC02018, LINC02028, LINC02029, LINC02166, LINC02168, LINC02226, LINC02259,
LINC02288, LINC02356, LINC02363, LINC02366, LINC02410, LINC02453, LINC02482, LINC02569, LINC02609, LINC02614, LINC02722, LINC02777, LINC02798, LINC02920, LINC02950, LINC02980, LINC02981, LINC02987, LINC03009, LINC03065, LINC03100, LINC03143, LINC03146, LINS1, LIPA,
LIPT1, LITATS1, LLGL2, LMAN1, LMBR1, LMBR1L, LMBRD1, LMF1, LMF2, LMLN, LMNA, LMNB1, LMNB1-DT, LMNB2, LMNTD2, LMO4, LMTK2, LNPEP, LNX2, LOC100130612, LOC100287808, LOC100288637, LOC100419318, LOC100422399, LOC100506235,
LOC100507053, LOC100507250, LOC100652758, LOC100652967, LOC100996437, LOC101927259, LOC101927468, LOC101927687, LOC101927702, LOC101927993, LOC101928053, LOC101928965, LOC101929270, LOC101929536, LOC101929566, LOC101929609, LOC102724023, LOC102724220, LOC102724594, LOC105369147, LOC105369167, LOC105369728, LOC105369885, LOC105370103, LOC105370947,
LOC105371062, LOC105371083, LOC105371240, LOC105371430, LOC105372165, LOC105372295, LOC105372480, LOC105372705, LOC105373974, LOC105374308, LOC105374796, LOC105376060, LOC105376944, LOC105377134, LOC105377155, LOC105377329, LOC105378482, LOC107984643, LOC107985532, LOC107986277, LOC115308161, LOC122526780, LOC124900192, LOC124900275, LOC124900306,
LOC124900322, LOC124900339, LOC124900372, LOC124901355, LOC124901582, LOC124902280, LOC124902769, LOC124902827, LOC124903031, LOC124903629, LOC124903667, LOC124903852, LOC124903931, LOC124904039, LOC124904048, LOC124904072, LOC124904411, LOC124904613, LOC124904642, LOC124904695, LOC124904795, LOC124904890, LOC124904917, LOC124906712, LOC124907725,
LOC124909376, LOC127814295, LOC389199, LOC645967, LOC729732, LOH12CR2, LONP1, LONP2, LONRF1, LOXL1-AS1, LOXL3, LPCAT1, LPCAT3, LPGAT1, LPGAT1-AS1, LPIN1, LPIN2, LPP-AS2, LRATD2, LRCH3, LRIG1, LRIG2, LRIG2-DT, LRP10, LRP11,
LRP12, LRP2, LRP2BP, LRP3, LRP4-AS1, LRP5, LRP6, LRP8, LRPAP1, LRPPRC, LRR1, LRRC14, LRRC20, LRRC23, LRRC24, LRRC27, LRRC28, LRRC37A3, LRRC37A5P, LRRC37A7P, LRRC37B, LRRC40, LRRC41, LRRC43, LRRC45,
LRRC46, LRRC47, LRRC49, LRRC51, LRRC57, LRRC58, LRRC59, LRRC61, LRRC71, LRRC75A, LRRC75B, LRRC8A, LRRC8C, LRRC8C-DT, LRRC8D, LRRC8E, LRRD1, LRRFIP1, LRRIQ3, LRSAM1, LRWD1, LSAMP, LSG1, LSM1, LSM11,
LSM14B, LSM2, LSM3, LSM4, LSM5, LSM6, LSM7, LSM8, LSP1P4, LSR, LSS, LTA4H, LTAP1, LTBP3, LTBP4, LTN1, LTO1, LTV1, LUC7L, LUC7L2, LUC7L3, LUCAT1, LURAP1L, LUZP1, LY6G5C,
LY6S-AS1, LYAR, LYN, LYNX1, LYPD5, LYPLA1, LYPLA2, LYPLAL1, LYPLAL1-DT, LYRM1, LYRM2, LYRM7, LYSET, LYSMD4, LYZ, LZIC, LZTR1, LZTS2, LZTS3, M6PR, MACF1, MACO1, MACROD1, MACROH2A1, MACROH2A2,
MAD2L1, MAD2L1BP, MAD2L2, MADCAM1, MADD, MAEA, MAF1, MAFB, MAFF, MAFG, MAG, MAGEF1, MAGI1, MAGI2-AS3, MAGI3, MAGOH-DT, MAGOHB, MAIP1, MAK16, MALAT1, MALSU1, MAML1, MAML2, MAML3, MAN1A1,
MAN1A2, MAN1B1, MAN2A2, MAN2B1, MAN2B2, MANBA, MANBAL, MANCR, MANEA-DT, MANEAL, MANF, MANSC1, MAOB, MAP1LC3B, MAP2, MAP2K1, MAP2K2, MAP2K3, MAP2K4, MAP2K5, MAP2K5-DT, MAP3K11, MAP3K13, MAP3K2, MAP3K2-DT,
MAP3K20, MAP3K3, MAP3K4, MAP3K4-AS1, MAP3K5, MAP3K8, MAP3K9, MAP3K9-DT, MAP4, MAP4K1, MAP4K3-DT, MAP4K4, MAP4K5, MAP6D1, MAPK1, MAPK11, MAPK13, MAPK14, MAPK6, MAPK6-DT, MAPK8, MAPK8IP2, MAPK8IP3, MAPK9, MAPK9-DT,
MAPKAP1, MAPKAPK3, MAPKAPK5, MAPKAPK5-AS1, MAPKBP1, MAPRE2, MARCHF10, MARCHF3, MARCHF4, MARCHF5, MARCHF7, MARCHF8, MARCHF9, MARK3, MARK4, MARS1, MARVELD1, MARVELD2, MASP1, MASP2, MAST1, MAST2, MAST3, MAST4, MASTL,
MAT2A, MAT2B, MATCAP2, MATN1, MATN1-AS1, MATR3, MAU2, MAVS, MAX, MAZ, MBD1, MBD2, MBD3L1, MBD4, MBD5, MBD6, MBIP, MBLAC1, MBLAC2, MBNL1, MBNL2, MBNL3, MBOAT2, MBOAT7, MBTD1,
MBTPS1, MC5R, MCCC1, MCEE, MCF2L, MCFD2, MCL1, MCM10, MCM2, MCM3AP, MCM3AP-AS1, MCM4, MCM5, MCM7, MCM8, MCM8-AS1, MCM9, MCMBP, MCOLN1, MCOLN2, MCOLN3, MCPH1, MCPH1-DT, MCRIP1, MCRIP2,
MCTP1, MCU, MCUB, MDC1, MDH1, MDH1B, MDH2, MDM2, MDM4, MDN1, ME2, MEA1, MEAF6, MECP2, MECR, MED1, MED13, MED13L, MED14, MED15, MED15P9, MED16, MED17, MED18, MED19,
MED20, MED21, MED22, MED23, MED25, MED26, MED28, MED28-DT, MED29, MED30, MED4, MED8, MED9, MEF2A, MEF2D, MEGF8, MEGF9, MEIS1, MEIS2, MEIS3, MELK, MEMO1, MEMO1P4, MEPCE, MERTK,
MESD, MEST, MET, METAP1, METAP1D, METAP2, Metazoa_SRP, METTL1, METTL13, METTL14, METTL14-DT, METTL15, METTL18, METTL22, METTL23, METTL25, METTL25B, METTL26, METTL2A, METTL2B, METTL4, METTL5, METTL6, METTL8, METTL9,
MEX3A, MEX3C, MEX3D, MFAP3, MFF, MFF-DT, MFN1, MFSD1, MFSD11, MFSD12, MFSD6, MFSD8, MGAT1, MGAT2, MGAT4A, MGAT4B, MGAT5, MGME1, MGRN1, MGST1, MHENCR, MIA2, MIA2-AS1, MIA3, MIB1,
MIB2, MICA, MICAL3, MICB, MICOS10, MICOS10-DT, MICU3, MID1IP1, MID2, MIDEAS, MIDN, MIEF1, MIEF2, MIEN1, MIER2, MIER3, MIF, MIF4GD, MIF4GD-DT, MIGA1, MIGA2, MILIP, MINCR, MINDY1, MINDY2-DT,
MINK1, MINPP1, MIOS, MIPEPP3, MIPOL1, MIR1258, MIR1302-3, MIR146B, MIR153-1, MIR15B, MIR16-2, MIR17HG, MIR191, MIR193B, MIR2113HG, MIR2276, MIR22HG, MIR301B, MIR3131, MIR3143, MIR3153, MIR3178, MIR3180-4, MIR3181, MIR3188,
MIR3189, MIR3190, MIR3195, MIR3199-2, MIR345, MIR34AHG, MIR3651, MIR3661, MIR3663, MIR378A, MIR3912, MIR3913-1, MIR3928, MIR3936HG, MIR3939, MIR4434, MIR4453HG, MIR4458HG, MIR4466, MIR4470, MIR4479, MIR4497, MIR4500HG, MIR4505, MIR4512,
MIR4515, MIR4519, MIR4522, MIR4525, MIR4530, MIR4664, MIR4665, MIR4716, MIR4727, MIR4733, MIR4754, MIR4795, MIR5091, MIR5188, MIR5581, MIR5588, MIR5591, MIR5696, MIR5708, MIR583HG, MIR6081, MIR6089, MIR6090, MIR615, MIR616,
MIR659, MIR6737, MIR6781, MIR6821, MIR6833, MIR6853, MIR6892, MIR7-3, MIR7-3HG, MIR7111, MIR760, MIR762HG, MIR7845, MIR9-1HG, MIR9-3HG, MIR924HG, MIR933, MIRLET7I, MIS18A, MIS18BP1, MISFA, MISO1, MISP3, MITD1, MIX23,
MKI67, MKLN1, MKLN1-AS, MKNK1, MKRN2, MKS1, MLEC, MLF2, MLH3, MLLT1, MLLT10, MLLT3, MLLT6, MLNR, MLST8, MLX, MLXIP, MLXIPL, MMAB, MMADHC-DT, MMP14, MMS22L, MNAT1, MND1, MNMIP1,
MNS1, MNT, MNX1, MOAP1, MOB1B, MOB4, MOCOS, MOCS1, MOCS3, MOGAT1, MOGS, MON1A, MON1B, MON2, MORC2, MORF4L1, MORF4L2, MORN1, MORN2, MORN5, MOSMO, MOSPD2, MOV10L1, MPC1, MPC2,
MPG, MPHOSPH10, MPHOSPH6, MPHOSPH9, MPI, MPND, MPPE1, MPRIP, MPST, MPV17, MPV17L, MPV17L2, MPZL1, MRAS, MRGBP, MRM1, MRM2, MRM3, MRNIP, MRNIP-DT, MRO, MROH1, MRPL1, MRPL10, MRPL12,
MRPL13, MRPL14, MRPL15, MRPL16, MRPL17, MRPL18, MRPL19, MRPL2, MRPL20, MRPL20-AS1, MRPL21, MRPL22, MRPL24, MRPL27, MRPL28, MRPL3, MRPL30, MRPL32, MRPL33, MRPL34, MRPL35, MRPL36, MRPL37, MRPL38, MRPL39,
MRPL4, MRPL40, MRPL42, MRPL43, MRPL44, MRPL45, MRPL47, MRPL48, MRPL49, MRPL50, MRPL53, MRPL54, MRPL55, MRPL57, MRPL58, MRPL9, MRPS10, MRPS14, MRPS15, MRPS16, MRPS17, MRPS18A, MRPS18B, MRPS18C, MRPS2,
MRPS23, MRPS24, MRPS25, MRPS27, MRPS28, MRPS30, MRPS30-DT, MRPS31, MRPS31P5, MRPS34, MRPS35, MRPS5, MRPS6, MRRF, MRS2, MRTFA, MRTFB, MSANTD2, MSANTD2-AS1, MSH3, MSH5, MSH5-SAPCD1, MSH6, MSI2, MSL1,
MSL2, MSL3, MSL3P1, MSMO1, MST1, MST1L, MSTO1, MSX1, MT-RNR1, MT-TF, MT-TP, MT2A, MTA3, MTARC1, MTARC2, MTBP, MTCH1, MTCH2, MTCL1, MTCL2, MTCO3P12, MTCO3P47, MTCP1, MTDH, MTERF1,
MTERF2, MTERF3, MTERF4, MTF1, MTF2, MTFMT, MTFP1, MTFR1, MTFR1L, MTG1, MTG2, MTHFD1, MTHFD1L, MTHFD2, MTHFD2L, MTHFS, MTHFSD, MTIF2, MTIF3, MTLN, MTM1, MTMR10, MTMR12, MTMR2, MTMR3,
MTNAP1, MTO1, MTOR, MTPAP, MTRES1, MTRF1L, MTRFR, MTRR, MTSS1, MTTP, MTURN, MTX3, MUC1, MUL1, MUS81, MUTYH, MVB12A, MVB12B, MVK, MX1, MXD1, MXD4, MXI1, MYADM, MYBBP1A,
MYBL1, MYCBP2-AS1, MYCL, MYD88, MYDGF, MYH9, MYH9-DT, MYL12-AS1, MYL12A, MYL12B, MYL5, MYL6B, MYLIP, MYNN, MYO15B, MYO18A, MYO19, MYO1B, MYO1C, MYO1E, MYO5B, MYO5C, MYO6, MYO9A, MYO9B,
MYOM1, MYORG, MYPOP, MZT1, MZT2A, MZT2B, N4BP1, N4BP2, N4BP2L1, N4BP2L2, NAA15, NAA20, NAA30, NAA38, NAA50, NAA60, NAA80, NAAA, NAALAD2, NAB1, NAB2, NABP1, NACA, NACC1, NACC2,
NADK, NADK2, NAE1, NAGA, NAGK, NAGLU, NALT1, NAMPT, NAMPT-AS1, NANP, NANS, NAP1L1, NAP1L4, NAPA, NAPB, NAPG, NARF, NARF-AS2, NARS1, NARS2, NASP, NAT10, NAT14, NAT9, NAV2,
NAXE, NBAS, NBEAL1, NBEAL2, NBN, NBPF1, NBPF11, NBPF12, NBPF14, NBPF15, NBPF19, NBPF25P, NBPF26, NBPF3, NBPF9, NBR1, NBR2, NCAPD3, NCAPG, NCAPG2, NCAPH, NCAPH2, NCBP1, NCBP2, NCBP2AS2,
NCBP3, NCEH1, NCK1, NCK1-DT, NCK2, NCKIPSD, NCMAP, NCOA1, NCOA2, NCOA4, NCOA7, NCOR1, NCR3LG1, NDEL1, NDFIP2, NDFIP2-AS1, NDOR1, NDRG1, NDRG2, NDRG3, NDST1, NDST2, NDUFA10, NDUFA11, NDUFA12,
NDUFA2, NDUFA3, NDUFA6-DT, NDUFA7, NDUFA8, NDUFA9, NDUFAB1, NDUFAF1, NDUFAF3, NDUFAF4, NDUFAF5, NDUFAF6, NDUFAF7, NDUFAF8, NDUFB1, NDUFB10, NDUFB11, NDUFB2, NDUFB3, NDUFB4, NDUFB5, NDUFB8, NDUFB9, NDUFC1, NDUFC2,
NDUFC2-KCTD14, NDUFS2, NDUFS3, NDUFS4, NDUFS6, NDUFS7, NDUFS8, NDUFV1, NDUFV1-DT, NDUFV2, NDUFV2-AS1, NECAB3, NECAP1, NECAP2, NECTIN1, NECTIN2, NECTIN3, NEDD1, NEDD4, NEDD4L, NEIL1, NEIL2, NEIL3, NEK1, NEK11,
NEK3, NEK4, NEK5, NEK6, NEK7, NEK9, NELFA, NELFB, NELFCD, NELFE, NEMF, NEMP2, NEMP2-DT, NEO1, NEPRO-AS1, NET1, NEU4, NEURL3, NEXN, NF1, NF2, NFAT5, NFATC1, NFATC2, NFATC3,
NFATC4, NFE2L2, NFIB, NFIC, NFIL3, NFKB1, NFKB2, NFKBIA, NFKBIL1, NFKBIZ, NFS1, NFU1, NFX1, NFYB, NFYC, NGDN, NGEF, NGFR, NGLY1, NGRN, NHEJ1, NHERF1, NHLRC1, NHLRC3, NHP2,
NHSL1, NHSL3, NIBAN2, NICN1, NICOL1, NIF3L1, NIFK, NIFK-AS1, NIN, NINJ1, NIP7, NIPA1, NIPA2, NIPAL1, NIPAL2, NIPAL3, NIPSNAP2, NIPSNAP3B, NISCH, NIT1, NIT2, NKAIN1, NKAIN4, NKAPD1, NKAPP1,
NKD1, NKIRAS1, NKIRAS2, NKRF, NKTR, NLE1, NLGN2, NLGN4Y, NLK, NLN, NLRC4, NLRC5, NLRP1, NLRX1, NMB, NMD3, NME1, NME1-NME2, NME3, NME6, NME7, NME9, NMNAT1, NMRAL1, NMRK1,
NMT1, NMT2, NOA1, NOB1, NOC2L, NOC3L, NOC4L, NOCT, NOL10, NOL11, NOL3, NOL4L, NOL7, NOL8, NOL9, NOM1, NOMO1, NOMO2, NOMO3, NONO, NOP14, NOP16, NOP2, NOP53, NOP56,
NOP58, NOP9, NOPCHAP1, NORAD, NOS1AP, NOTCH1, NOTCH2, NOTCH2NLA, NOTUM, NOX5, NOXA1, NOXO1, NPAS2, NPAT, NPC1, NPC2, NPDC1, NPEPPS, NPHP1, NPHP3, NPHP3-ACAD11, NPHP3-AS1, NPHP4, NPIPB2, NPL,
NPLOC4, NPM1, NPM3, NPPA-AS1, NPPB, NPPC, NPRL3, NPTN, NPTX1, NPTXR, NPW, NQO1-DT, NQO2, NR1H3, NR1H4, NR2C1, NR2C2, NR2C2AP, NR2F1, NR2F1-AS1, NR2F2, NR2F6, NR4A1, NR5A1, NRAS,
NRAV, NRBP1, NREP, NRF1, NRIP1, NRM, NRN1L, NRP1, NRSN2, NRSN2-AS1, NRTN, NRXN2, NSA2, NSD2, NSD3, NSFL1C, NSG2, NSL1, NSMAF, NSMCE1-DT, NSMCE2, NSMCE4A, NSMF, NSRP1, NSUN2,
NSUN3, NSUN4, NSUN6, NT5C, NT5C3A, NT5C3B, NT5DC2, NTAQ1, NTN4, NUAK1, NUB1, NUBPL, NUCB2, NUCKS1, NUCLEOLIN, NUDC, NUDCD1, NUDCD2, NUDCD3, NUDT1, NUDT13, NUDT16, NUDT16-DT, NUDT16L1, NUDT17,
NUDT18, NUDT3, NUDT4, NUDT5, NUDT6, NUDT9, NUF2, NUFIP1, NUFIP2, NUMA1, NUP107, NUP153, NUP155, NUP160, NUP188, NUP214, NUP35, NUP37, NUP42, NUP43, NUP50, NUP50-DT, NUP54, NUP58, NUP62,
NUP88, NUP93-DT, NUP98, NUS1, NUSAP1, NUTF2, NUTM2A-AS1, NUTM2B-AS1, NVL, NXF1, NXN, OAF, OAS3, OAT, OAZ1, OAZ3, OCEL1, OCIAD1, ODC1, OFD1, OGA, OGDHL, OGFOD1, OGFOD2, OGFOD3,
OGFR, OGFR-AS1, OGT, OIP5, OIP5-AS1, OLA1, OMA1, ONECUT1, OPA1, OPA1-AS1, OPLAH, OPTN, OR7E14P, ORC1, ORC2, ORC3, ORC5, ORMDL1, ORMDL2, ORMDL3, OSBP2, OSBPL11, OSBPL1A, OSBPL3, OSBPL5,
OSBPL7, OSBPL8, OSBPL9, OSCAR, OSER1, OSER1-DT, OSGEP, OSGEPL1, OSGEPL1-AS1, OSGIN1, OSGIN2, OSMR, OSR1, OSTC, OSTF1, OSTM1, OTOP2, OTUB1, OTUB2, OTUD1, OTUD4, OTUD6B, OTUD6B-AS1, OTUD7B, OTULIN,
OTULIN-DT, OXA1L, OXA1L-DT, OXLD1, OXNAD1, OXR1, OXSM, OXSR1, OXTR, P2RX4, P2RX6, P3H1, P3H3, P4HA1, P4HA2, P4HB, P4HTM, PAAF1, PABIR1, PABPC1, PABPC1L, PABPC4, PACRG, PACRGL, PACS1,
PACS2, PACSIN2, PACSIN3, PAF1, PAFAH1B1, PAFAH1B2, PAFAH1B3, PAFAH2, PAICS, PAIP1, PAIP2, PAK1IP1, PAK2, PALB2, PALM, PALS2, PAM, PAM16, PAN3, PANK1, PANK1-AS1, PANK2, PAOX, PAPOLA, PAPOLG,
PAPSS1, PAQR4, PAQR8, PAQR9, PAQR9-AS1, PARAIL, PARD6A, PARD6B, PARG, PARGP1, PARK7, PARL, PARN, PARP1, PARP10, PARP12, PARP14, PARP16, PARP2, PARP3, PARP4, PARP6, PARP8, PARPBP, PARVB,
PASK, PATJ, PATL1, PATL2, PATZ1, PAWR, PAX8, PAX8-AS1, PAXBP1, PAXBP1-AS1, PAXIP1, PBK, PBLD, PBRM1, PBX2, PBX3, PCBD1, PCBD2, PCBP1, PCBP1-AS1, PCBP2, PCBP4, PCCA, PCCB, PCGF1,
PCGF2, PCGF3, PCGF5, PCID2, PCIF1, PCK2, PCLAF, PCMTD1, PCMTD2, PCNP, PCNT, PCNX4, PCNX4-DT, PCSK1, PCSK6, PCSK7, PCSK9, PCTP, PCYOX1, PCYT2, PDAP1, PDCD10, PDCD11, PDCD2, PDCD2L,
PDCD5, PDCD6, PDCD6IP, PDCD7, PDE11A, PDE3B, PDE4D-AS1, PDE6D, PDE7A, PDE8A, PDF, PDGFB, PDGFC, PDGFRB, PDHA1, PDHX, PDIA3, PDIA4, PDIA5, PDIA6, PDIK1L, PDK1, PDK2, PDK3, PDK4,
PDLIM1, PDLIM2, PDLIM5, PDLIM7, PDPR, PDPR2P, PDS5A, PDS5B, PDSS1, PDXDC1, PDXDC2P, PDXDC2P-NPIPB14P, PDXK, PDXP-DT, PDZD8, PDZD9, PEAK1, PEAK3, PEBP1, PEBP4, PECR, PEDS1, PEDS1-UBE2V1, PEF1, PEG10,
PELATON, PELI1, PELO-AS1, PEMT, PEPD, PEX1, PEX10, PEX11B, PEX14, PEX2, PEX26, PEX3, PEX5, PFAS, PFDN2, PFDN5, PFDN6, PFKFB2, PFKFB3, PFKFB3-AS1, PFKFB4, PFKL, PFKM, PFN1, PFN2,
PFN4, PGAM1, PGAM5, PGAP1, PGAP2, PGAP4, PGAP6, PGBD1, PGBD2, PGBD4, PGF, PGGT1B, PGLS, PGLS-DT, PGM1, PGM3, PGP, PGRMC2, PGS1, PHACTR2, PHAX, PHB1, PHC2, PHETA1, PHETA2,
PHF1, PHF10, PHF11, PHF12, PHF19, PHF2, PHF20L1, PHF21A, PHF23, PHF3, PHF5A, PHF7, PHF8, PHGDH, PHIP, PHKB, PHKG2, PHLDA1-AS1, PHLDB1, PHLDB2, PHLDB3, PHOSPHO2, PHPT1, PHRF1, PHTF1,
PHTF2, PI4K2A, PI4KA, PI4KAP1, PI4KAP2, PI4KB, PIAS2, PIAS4, PIBF1, PICALM, PIDD1, PIERCE1, PIERCE2, PIEZO1, PIEZO2, PIGA, PIGB, PIGBOS1, PIGG, PIGH, PIGK, PIGL, PIGP, PIGT, PIGW,
PIGX, PIH1D1, PIH1D2, PIK3C2A, PIK3C3, PIK3CA, PIK3CA-DT, PIK3CB, PIK3IP1, PIK3R1, PIK3R2, PIK3R4, PIKFYVE, PIM1, PIM3, PIMREG, PIN1, PIN1-DT, PINK1, PINX1, PIP4K2A, PIP4K2B, PIP4P1, PIP4P2, PIP5K1B,
PIP5K1C, PIPOX, PISD, PITHD1, PITPNB, PITPNC1, PITPNM1, PITPNM2, PITX1, PITX1-AS1, PITX2, PITX3, PJA1, PJA2, PJVK, PKD1L2, PKD1P6, PKD2, PKDCC, PKIB, PKIG, PKLR, PKM, PKN1, PKN2,
PKP3, PKP4, PLA2G12A, PLA2G15, PLA2G4E-AS1, PLA2G6, PLAA, PLAC8, PLAG1, PLAGL1, PLAUR, PLBD2, PLCD1, PLCG1, PLCH1, PLCXD1, PLCXD2, PLD1, PLD2, PLEC, PLEK2, PLEKHA3, PLEKHA5, PLEKHA6, PLEKHA8,
PLEKHA8P1, PLEKHB1, PLEKHB2, PLEKHF2, PLEKHG2, PLEKHG3, PLEKHG4, PLEKHG5, PLEKHH2, PLEKHH3, PLEKHJ1, PLEKHM1, PLEKHM1P1, PLEKHM2, PLEKHM3, PLEKHO1, PLEKHO2, PLGRKT, PLK3, PLOD2, PLOD3, PLPBP, PLPP2, PLPP5, PLPPR1,
PLS1, PLS3, PLSCR1, PLXDC1, PLXNB1, PLXNB2, PLXNB3, PLXNC1, PMAIP1, PMEL, PMM1, PMP22, PMPCA, PMPCB, PMS1, PMS2, PMS2CL, PMS2P3, PMS2P4, PNCK, PNISR, PNKD, PNKP, PNN, PNP,
PNPLA3, PNPLA6, PNPLA7, PNPLA8, PNPO, PNPT1, PNRC1, PNRC1-DT, PNRC2, POC1A, POC1B-GALNT4, POC5, PODXL2, POFUT1, POFUT2, POFUT3, POFUT4, POGK, POGLUT1, POGZ, POLD1, POLD2, POLE, POLE2, POLE3,
POLE4, POLG, POLG-DT, POLH, POLI, POLK, POLL, POLM, POLR1B, POLR1C, POLR1F, POLR1G, POLR1H, POLR1HASP, POLR2C, POLR2D, POLR2E, POLR2F, POLR2G, POLR2H, POLR2I, POLR2J, POLR2J3-UPK3BL2, POLR2J4, POLR2K,
POLR2L, POLR2M, POLR3A, POLR3B, POLR3D, POLR3G, POLR3K, POM121, POM121C, POM121L2, POMGNT1, POMGNT2, POMT1, POMT2, POMZP3, PON2, PON3, POP1, POP4, POP5, POR, POTEF, POU2AF3, PPA1, PPA2,
PPAN, PPAN-P2RY11, PPARA, PPARG, PPARGC1B, PPAT, PPCDC, PPCS, PPFIA3, PPFIBP1, PPFIBP2, PPHLN1, PPIA, PPIAP68, PPID, PPIH, PPIL3, PPIL4, PPIP5K2, PPM1A, PPM1B, PPM1H, PPM1K, PPM1K-DT, PPM1L,
PPM1M, PPM1N, PPP1CB, PPP1CC, PPP1R10, PPP1R12A, PPP1R12A-AS1, PPP1R13B, PPP1R13B-DT, PPP1R13L, PPP1R14B, PPP1R14B-AS1, PPP1R15A, PPP1R18, PPP1R2, PPP1R21, PPP1R26, PPP1R35, PPP1R35-AS1, PPP1R3C, PPP1R3D, PPP1R3F, PPP1R7, PPP1R8, PPP1R9A,
PPP1R9B, PPP2CA, PPP2CB, PPP2R1A, PPP2R1B, PPP2R2A, PPP2R3B, PPP2R3C, PPP2R5A, PPP2R5B, PPP2R5E, PPP3CA, PPP3CA-DT, PPP3CB, PPP3CB-AS1, PPP3CC, PPP3R1, PPP4C, PPP4R1, PPP4R2, PPP4R3A, PPP4R3B, PPP5C, PPP5D1P, PPP6C,
PPP6R1, PPP6R2, PPP6R3, PPT1, PPWD1, PRAG1, PRANCR, PRC1, PRCC, PRDM10-DT, PRDM11, PRDM15, PRDM2, PRDM5, PRDX1, PRDX2, PRDX4, PRDX5, PRELID1, PRELID2, PRELID3A, PREPL, PRH1, PRH1-PRR4, PRICKLE3,
PRIM1, PRIM2, PRIMA1, PRIMPOL, PRKAA1, PRKAB1, PRKAB1-AS1, PRKAB2, PRKACA, PRKAR1A, PRKAR1B, PRKAR2A-AS1, PRKCA, PRKCD, PRKCE, PRKCH, PRKCI, PRKCQ, PRKCQ-AS1, PRKCZ, PRKCZ-DT, PRKD1, PRKD2, PRKD3, PRKD3-DT,
PRKDC, PRKN, PRKRA, PRKRIP1, PRLHR, PRLR, PRMT1, PRMT2, PRMT2IP, PRMT5, PRMT5-DT, PRMT7, PRMT9, PRND, PRNP, PROCR, PRORP, PRORSD1P, PROSER1, PROSER2, PROX1, PRP4K, PRPF18, PRPF3, PRPF31,
PRPF39-DT, PRPF4, PRPF40A, PRPF40B, PRPF6, PRPS2, PRPSAP1, PRPSAP2, PRR13, PRR14L, PRR15, PRR36, PRR4, PRR5, PRR7, PRRC2B, PRRC2C, PRRT1B, PRRT2, PRRT3-AS1, PRSS22, PRSS27, PRSS48, PRTG, PRXL2B,
PRXL2C, PSAT1, PSCA, PSD, PSEN1, PSEN2, PSIP1, PSMA1, PSMA2, PSMA3-AS1, PSMA4, PSMA5, PSMA6, PSMA7, PSMB1, PSMB4, PSMB5, PSMB7, PSMB9, PSMC1, PSMC2, PSMC3, PSMC3IP, PSMC5, PSMD1,
PSMD10, PSMD11, PSMD12, PSMD13, PSMD14, PSMD14-DT, PSMD3, PSMD4, PSMD5, PSMD6, PSMD7, PSMD7-DT, PSMD8, PSMD9, PSME1, PSME2, PSME3, PSME3IP1, PSME4, PSMF1, PSMG1, PSMG2, PSMG3, PSMG3-AS1, PSMG4,
PSORS1C1, PSPH, PSRC1, PSTK, PTBP1, PTBP2, PTBP3, PTCD1, PTCD2, PTCH1, PTDSS1, PTDSS2, PTEN, PTGES2, PTGES2-DT, PTGES3, PTGFRN, PTGR1, PTGR3, PTHLH, PTK2, PTK2B, PTK7, PTMA, PTOV1,
PTOV1-AS1, PTP4A1, PTP4A2, PTPA, PTPMT1, PTPN1, PTPN11, PTPN12, PTPN18, PTPN21, PTPN23, PTPN23-DT, PTPN4, PTPRG, PTPRK, PTPRN, PTPRS, PTTG1, PTTG1IP, PUF60, PUM1, PUM2, PUM3, PURA, PURB,
PURG, PUS1, PUS10, PUS7L, PUSL1, PVR, PVT1, PWP1, PWWP2A, PWWP2B, PXK, PXMP2, PXN, PXN-AS1, PXT1, PXYLP1, PYCR1, PYCR2, PYCR3, PYGB, PYGL, PYGO2, PYM1, PYROXD1, QDPR,
QKI, QPCTL, QRSL1, QSER1, QSOX1, QTGAL, QTMAN, QTRT1, R3HCC1, R3HDM1, R3HDM2, R3HDM2-DT, RAB10, RAB11A, RAB11B, RAB11B-AS1, RAB11FIP1, RAB11FIP3, RAB11FIP5, RAB13, RAB14, RAB15, RAB17, RAB17-DT, RAB18,
RAB1A, RAB1B, RAB23, RAB27A, RAB2A, RAB2B, RAB32, RAB33B, RAB33B-AS1, RAB35, RAB35-AS1, RAB38, RAB3D, RAB3GAP2, RAB3IL1, RAB3IP, RAB3IP-DT, RAB40B, RAB40C, RAB43, RAB4A-AS1, RAB4B, RAB5A, RAB5B, RAB5C,
RAB5IF, RAB7A, RAB9A, RABEP1, RABGAP1L, RABGAP1L-DT, RABGEF1, RABGGTB, RABIF, RABL2B, RABL3, RABL6, RAC1, RACK1, RAD1, RAD17, RAD21, RAD21-AS1, RAD21L1, RAD23A, RAD23B, RAD50, RAD51, RAD51-AS1, RAD51AP1,
RAD51D, RAD52, RAD54B, RAD54L, RAD9A, RAE1, RAET1E-AS1, RAF1, RAG1, RAI1, RAI14, RALA, RALB, RALBP1, RALGAPA1, RALGAPA1P1, RALGAPB, RALGDS, RALGPS2, RALY, RAN, RANBP1, RANBP2, RANBP3, RANBP3-DT,
RANBP6, RANBP9, RANGAP1, RAP1A, RAP1B, RAP2A, RAP2B, RAP2C, RAP2C-AS1, RAPGEF1, RAPGEF2, RAPGEF5, RAPGEF6, RARA, RARS1, RARS2, RASA1, RASA2, RASD1, RASGRF1, RASL10B, RASL11A, RASSF1, RASSF3, RASSF3-AS1,
RASSF4, RASSF5, RASSF7, RAVER1, RB1, RB1-DT, RBBP4, RBBP5, RBBP6, RBBP8, RBBP9, RBCK1, RBFA, RBFOX2, RBIS, RBKS, RBL2, RBM10, RBM12, RBM12B, RBM12B-DT, RBM14, RBM14-RBM4, RBM15-AS1, RBM15B,
RBM17, RBM18, RBM22, RBM23, RBM25, RBM26, RBM26-AS1, RBM28, RBM33-DT, RBM34, RBM38, RBM39, RBM4, RBM42, RBM43, RBM45, RBM48, RBM4B, RBM5, RBM6, RBM7, RBMS1, RBMX, RBMXL1, RBPJ,
RBPMS, RBPMS-AS1, RBSN, RBX1, RCAN1, RCAN3, RCBTB1, RCBTB2, RCC1, RCC1L, RCC2, RCCD1, RCL1, RCN1, RCN2, RCOR1, RCOR2, RCOR3, RDH10, RDH14, RECK, RECQL, RECQL4, RECQL5, REEP4,
REEP5, REL, REL-DT, RELA, RELL2, RELT, REN, REP15, REPIN1, REPS1, RER1, RERE, RESF1, RESP18, REST, RETREG2, REV1, REXO1, REXO2, REXO4, REXO5, RF02164, RFC1, RFC2, RFC3,
RFC4, RFFL, RFK, RFNG, RFT1, RFWD3, RFX1, RFX2, RFX5, RFX5-AS1, RFX7, RFXANK, RGL1, RGL3, RGMB, RGPD8, RGS11, RGS14, RGS2, RGS20, RGS4, RGS5, RGS9, RHBDD1, RHBDD2,
RHBDD3, RHBDF1, RHBDF2, RHCE, RHCG, RHEB, RHEBL1, RHEX, RHNO1, RHOA, RHOB, RHOBTB1, RHOBTB2, RHOBTB3, RHOC, RHOF, RHOG, RHOQ, RHOT1, RHOT2, RIBC1, RIC8A, RIC8B, RICTOR, RIDA,
RIGI, RILP, RILPL2, RIN1, RING1, RINT1, RIOK1, RIOK3, RIOX2, RIPK1, RIPK2, RIPOR1, RLIG1, RMDN1, RMDN2, RMDN3, RMI2, RMND1, RMND5B, RMP24, RMP64, RMRP, RN7SK, RN7SKP130, RN7SKP175,
RN7SL1, RN7SL296P, RN7SL356P, RN7SL521P, RN7SL525P, RN7SL774P, RN7SL832P, RNA5S17, RNA5SP146, RNA5SP155, RNA5SP18, RNA5SP21, RNA5SP237, RNA5SP429, RNA5SP463, RNA5SP60, RNASE11, RNASEH1, RNASEH1-DT, RNASEH2B, RNASEH2C, RNASEK, RNASEK-C17orf49, RND2, RNF10,
RNF103, RNF103-CHMP3, RNF11, RNF111, RNF113A, RNF114, RNF121, RNF123, RNF126, RNF128, RNF13, RNF130, RNF138, RNF139, RNF139-DT, RNF14, RNF141, RNF144B, RNF145, RNF149, RNF166, RNF167, RNF168, RNF169, RNF170
